Relations of Homo sapiens GPR183 in MSigDB transcription factor motif sets, through Pathway Commons

GPR183 has its expression controlled by ETS2; JUN; NF1; POU6F1.